cobalamin transport
Danio rerio, Gene Ontology annotations

The directed movement of cobalamin (vitamin B12), a water-soluble vitamin characterized by possession of a corrin nucleus containing a cobalt atom, into, out of or within a cell, or between cells, by means of some agent such as a transporter or pore.

Identifier: GO:0015889
Synonyms: vitamin B12 transport
Parent terms: is a vitamin transport; is a nitrogen compound transport
Aspect: biological process
Evidence codes: IBA biological aspect of ancestor; IEA electronic annotation; IMP mutant phenotype

Genes annotated directly (1):
- tcn2 (transcobalamin II): acts upstream of or within, IMP PMID:34132337 | involved in, IEA; IBA
